Set: MP:0002981 increased liver weight
Species: Mus musculus
Database: Enrichr library MGI Mammalian Phenotype 2017
Set type: genes associated with a phenotype

Genes (86):
a, Abcc2, Abcg5, Acox1, Agpat2, Akr1b10, Alms1, Angptl3, Bckdk, Bhmt, Bscl2, Cav1, Clca2, Cybrd1, Cyp11b1, Cyp1a1, Cyp27a1, Decr1, Dnajc15, Fabp2, Fads2, Fech, Fgf21, G6pc1, Gba1,
Gnmt, Gpat3, Gpi1, Gpr12, Gstz1, Gtf2ird1, Hgsnat, Hnf1a, Ifitm1, Igf2, Igfbp2, Igfbp3, Il1r1, Kifap3, Klf3, Klf6, Kmt2b, Ldha, Ldlr, Lep, Lepr, Lgals3, Lgmn, Lipa, Lta,
Marveld2, Mat1a, Mc4r, Mecp2, Mlxipl, Ncoa6, Ndfip1, Nos3, Npc1, Npy6r, Nr1h3, Nr1h4, Oca2, Opa3, Osmr, Pappa2, Pkhd1, Pomc, Pparg, Ppargc1b, Prep, Pkd2, Rdh16, Sc5d, Serpina12,
Slc13a1, Sod2, Spi1, Stx2, Tnf, Trp53inp1, Txnip, URAHP, Whrn, Xylt2, Zscan10
